B cells, Ear
Mus musculus, singleCellBase

Subtypes: B-cell
Papers: Single-Cell Transcriptomes Reveal a Complex Cellular Landscapein the Middle Ear and Differential Capacities for Acute Responseto Infection
Tissue: Ear

Markers, PMID 32351546 (2):
- Ptprcap (protein tyrosine phosphatase receptor type C polypeptide-associated protein)
- Cd79a (CD79A antigen (immunoglobulin-associated alpha))
